Organism: Homo sapiens
Source: Harmonizome dataset Sanger Dependency Map Cancer Cell Line Proteomics
Set type: cell line
Association: gene-cell line associations by differential expression of genes across cell lines
Measurement: protein expression by mass spectrometry

Higher abundance (98):
- AARS2 (alanyl-tRNA synthetase 2, mitochondrial)
- ACAD8 (acyl-CoA dehydrogenase family member 8)
- AHCYL1 (adenosylhomocysteinase like 1)
- BAG5 (BAG cochaperone 5)
- BLOC1S3 (biogenesis of lysosomal organelles complex 1 subunit 3)
- BMS1 (BMS1 ribosome biogenesis factor)
- CCDC121 (coiled-coil domain containing 121)
- CCDC59 (coiled-coil domain containing 59)
- CD36 (CD36 molecule (CD36 blood group))
- CEP350 (centrosomal protein 350)
- CEP57 (centrosomal protein 57)
- COQ6 (coenzyme Q6, monooxygenase)
- CPOX (coproporphyrinogen oxidase)
- DDX54 (DEAD-box helicase 54)
- DEDD2 (death effector domain containing 2)
- DHX29 (DExH-box helicase 29)
- DHX38 (DEAH-box helicase 38)
- DLST (dihydrolipoamide S-succinyltransferase)
- ENGASE (endo-beta-N-acetylglucosaminidase)
- ENTPD8 (ectonucleoside triphosphate diphosphohydrolase 8)
- EXOSC5 (exosome component 5)
- FABP5P11 (fatty acid binding protein 5 pseudogene 11)
- FDXR (ferredoxin reductase)
- FSAF1 (40S small subunit processome assembly factor 1)
- GEMIN4 (gem nuclear organelle associated protein 4)
- GNAT3 (G protein subunit alpha transducin 3)
- HDIP1 (HDAC and MIER1 interacting protein 1)
- IDH3B (isocitrate dehydrogenase (NAD(+)) 3 non-catalytic subunit beta)
- IKZF3 (IKAROS family zinc finger 3)
- ITSN2 (intersectin 2)
- KIDINS220 (kinase D interacting substrate 220)
- KRR1 (KRR1 small subunit processome component)
- L2HGDH (L-2-hydroxyglutarate dehydrogenase)
- LARS2 (leucyl-tRNA synthetase 2, mitochondrial)
- LRP8 (LDL receptor related protein 8)
- MACROD1 (mono-ADP ribosylhydrolase 1)
- MAOA (monoamine oxidase A)
- MAPRE2 (microtubule associated protein RP/EB family member 2)
- MBLAC2 (metallo-beta-lactamase domain containing 2)
- MED19 (mediator complex subunit 19)
- MED30 (mediator complex subunit 30)
- MED6 (mediator complex subunit 6)
- METTL16 (methyltransferase 16, RNA N6-adenosine)
- MEX3B (mex-3 RNA binding family member B)
- MNAT1 (MNAT1 component of CDK activating kinase)
- MPI (mannose phosphate isomerase)
- MTHFD1L (methylenetetrahydrofolate dehydrogenase (NADP+ dependent) 1 like)
- MYBBP1A (MYB binding protein 1a)
- MYO15A (myosin XVA)
- MYO5B (myosin VB)
- NAPG (NSF attachment protein gamma)
- NECAP1 (NECAP endocytosis associated 1)
- NEMF (nuclear export mediator factor)
- NFRKB (nuclear factor related to kappaB binding protein)
- NOC3L (NOC3 like DNA replication regulator)
- NOC4L (nucleolar complex associated 4 homolog)
- NOM1 (nucleolar protein with MIF4G domain 1)
- NOP16 (NOP16 nucleolar protein)
- NUDT8 (nudix hydrolase 8)
- NUP37 (nucleoporin 37)
- NUP93 (nucleoporin 93)
- NUP98 (nucleoporin 98 and 96 precursor)
- ORC1 (origin recognition complex subunit 1)
- ORC6 (origin recognition complex subunit 6)
- OXR1 (oxidation resistance 1)
- PCBD1 (pterin-4 alpha-carbinolamine dehydratase 1)
- PDE12 (phosphodiesterase 12)
- PDLIM2 (PDZ and LIM domain 2)
- PGAM5 (PGAM family member 5, mitochondrial serine/threonine protein phosphatase)
- PHLDA1 (pleckstrin homology like domain family A member 1)
- PKMYT1 (protein kinase, membrane associated tyrosine/threonine 1)
- PKP4 (plakophilin 4)
- PMPCB (peptidase, mitochondrial processing subunit beta)
- PPP6R2 (protein phosphatase 6 regulatory subunit 2)
- QTRT1 (queuine tRNA-ribosyltransferase catalytic subunit 1)
- RAE1 (ribonucleic acid export 1)
- RCL1 (RNA terminal phosphate cyclase like 1)
- RDH13 (retinol dehydrogenase 13)
- RPL22L1 (ribosomal protein L22 like 1)
- RPL36AL (ribosomal protein L36a like)
- RPP38 (ribonuclease P/MRP subunit p38)
- RPS19BP1 (ribosomal protein S19 binding protein 1)
- SART3 (spliceosome associated factor 3, U4/U6 recycling protein)
- SCIN (scinderin)
- SETMAR (SET and mariner transposase domain methyltransferase)
- SLC1A5 (solute carrier family 1 member 5)
- SLC2A1 (solute carrier family 2 member 1)
- SPR (sepiapterin reductase)
- SRRM2 (serine/arginine repetitive matrix 2)
- SUPV3L1 (Suv3 like RNA helicase)
- TBL3 (transducin beta like 3)
- THOC6 (THO complex subunit 6)
- TNFRSF10B (TNF receptor superfamily member 10b)
- TRAP1 (TNF receptor associated protein 1)
- TTC22 (tetratricopeptide repeat domain 22)
- VSNL1 (visinin like 1)
- VWA8 (von Willebrand factor A domain containing 8)
- ZGPAT (zinc finger CCCH-type and G-patch domain containing)

Lower abundance (98):
ACADM, ACOT13, ACTL6B, ALDH1L2, ALG11, ALOX15B, AP3M1, ARRDC1, ATRX, BRD4, CCNB2, CD276, CDC123, CDC42, CDH2, CDK16, CELF3, CFAP47, CMAS, CTNNBIP1, CTNND1, CTSL, DCBLD2, DHCR24, DMAP1,
EIF2B1, EIF4E2, EMC1, EMC7, FAM20B, FARS2, GALK2, GDAP1, GNAO1, GPAA1, GPC6, GPN1, GTPBP6, HDAC1, HIP1R, IGSF3, IQSEC1, ITM2C, KRTCAP3, LAMC2, LMCD1, LRCH3, MAN1A2, MARCKS, MED28,
MTOR, PARP4, PDRG1, PLD3, PNO1, POLA1, PPCDC, PPM1F, PRKAR1A, PSAP, PTBP2, PTPRG, RBM3, REL, RFX5, RNF223, RPL22, SCAF1, SDCBP, SEC24B, SHQ1, SLC23A3, SMARCC1, SMS, SMYD5,
SNUPN, SPECC1, SUPT5H, SYK, TBC1D10A, TBC1D2, TBL1XR1, THTPA, TMEM205, TMEM97, TMX4, TYK2, UBXN2A, UGP2, VIM, VMA22, WDR33, WDR62, YME1L1, ZC3HAV1L, ZC3HC1, ZEB2, ZFAND1

Set: SW48
Link: https://cellmodelpassports.sanger.ac.uk/passports/SIDM00837
